Organism: Homo sapiens
Source: Enrichr library DisGeNET
Set type: genes associated with a disease
Resource: https://www.disgenet.org

Genes (9):
HTR1A ACHE ADORA2A CHRM4 TRH CYP2D6 ADRB2 SCN8A ATP7A

Gene list: Tremor, Perioral
